Organism: Mus musculus
Source: miEAA, GO Annotations indirect mature

microRNAs (5):
- mmu-miR-1a-3p
- mmu-miR-29b-1-5p
- mmu-miR-17-5p
- mmu-miR-206-3p
- mmu-miR-140-3p

microRNA set: negative regulation of monocyte activation (GO:0150102)
